# positive regulation of chemokine (C-X-C motif) ligand 1 production (GO:2000340)

Organism: Mus musculus
Source: miEAA, GO Annotations indirect mature

microRNAs (26):
- mmu-miR-129-2-3p
- mmu-miR-362-3p
- mmu-miR-1946a
- mmu-miR-338-5p
- mmu-miR-23a-3p
- mmu-miR-1946b
- mmu-miR-433-3p
- mmu-miR-329-3p
- mmu-miR-669f-3p
- mmu-miR-466h-3p
- mmu-miR-3082-5p
- mmu-miR-3085-3p
- mmu-miR-342-3p
- mmu-miR-877-5p
- mmu-miR-465c-5p
- mmu-miR-465a-5p
- mmu-miR-129-5p
- mmu-miR-466f-3p
- mmu-miR-1942
- mmu-miR-23b-3p
- mmu-miR-3064-5p
- mmu-miR-871-5p
- mmu-miR-465b-5p
- mmu-miR-466i-3p
- mmu-miR-1896
- mmu-miR-129-1-3p
